LINC02134
Homo sapiens, Enrichr library lncHUB lncRNA Co-Expression

Set type: genes whose expression correlates most with the named gene across public RNA-seq samples
Resource: https://amp.pharm.mssm.edu/lnchub/

Genes (100):
CLIP2, PCDHGA6, GAREM2, PCDHGA12, PCDHGC3, CSPG5, PPP2R2B, PCDHGB4, PCDHGB3, PURG, FAM181B, ATCAY, OLIG2, ZDHHC22, WSCD1, LHFPL4, PCDHGA10, ASIC4, PCDHGA2, GDF1, BAALC, PCDHGA11, GDAP1L1, PEA15, SLAIN1,
ATAT1, PCDHGA5, APC2, PCDHGC4, PLPPR1, RASSF2, FAM131B, PCDHGA9, C2orf80, FOXG1, PTPRZ1, SNTG1, ASIC1, DPF1, PCDHGA3, PCDHGA8, NIM1K, GPM6A, SLC35F1, PCDHGB2, PCDHGA7, DCLK2, MAP2, GFAP, MAGED4B,
PCDHGB7, PCDHGB5, CRMP1, BTBD17, KCNIP1, POU3F2, NOVA1, DNER, TUBA1A, TRIM9, PCDHGC5, SMIM18, GRIA3, B3GAT1, APBA2, CACNG7, NLGN3, CMTM5, LHFPL3, SOX8, GRIK2, HEY1, OLIG1, DSCAM, FXYD6,
TUBB2B, ASTN1, RND2, SYT11, CRYGA, VXN, LRRTM3, PCDHGB1, NRXN2, NLGN2, PCDHGA1, SCD5, FEZ1, TTC9B, PCDHGB6, CDH10, DNAJC18, GPR45, BCAN, PDZD4, SHD, GRIK4, ILDR2, PCDHGA4, MIR9-1HG
